# glutamate dependent acid resistance

Organism: Homo sapiens
Source: HumanCyc, ConsensusPathDB

Genes (3):
GAD2, GAD1, GLUL
